Organism: Homo sapiens
Source: Alliance of Genome Resources disease annotations
Evidence codes: IAGP association of genotype and phenotype

Associated genes (1):
- EPO (erythropoietin): implicated, IAGP

Disease: familial erythrocytosis 5
A primary polycythemia characterized by autosomal dominant inheritance that has material basis in heterozygous mutation in the EPO gene on chromosome 7q21.
Identifier: DOID:0080290
Synonyms: ECYT5
Parent terms: is a autosomal dominant disease; is a primary polycythemia
